Organism: Sus scrofa
Source: Gene Ontology annotations
Aspect: cellular component
Evidence codes: IBA biological aspect of ancestor; IEA electronic annotation

Genes annotated directly (4):
- CEP192 (centrosomal protein 192): part of, IEA
- WDR59 (WD repeat domain 59): part of, IEA
- SESN2 (sestrin 2): part of, IEA
- WDR24 (WD repeat domain 24): part of, IBA; IEA

Genes annotated directly: colocalizes with, IEA (5):
SESN1, CASTOR2, CASTOR1, SESN3, SZT2

GO term: GATOR2 complex
A multiprotein subcomplex of the GATOR complex that regulates TORC1 signaling by interacting with the Rag GTPase. In human, this complex consists of WDR24, WDR59, MIOS, SEH1L, and SEC13. In S. cerevisiae, this complex is referred to as SEACAT and contains the Sea2p, Sea3p, Sea4p, Seh1p, Sec13p proteins.
Identifier: GO:0061700
Synonyms: SEACAT complex
Parent terms: is a protein-containing complex; part of Seh1-associated complex
